# kidney

Organism: Homo sapiens
Source: Harmonizome dataset TISSUES Experimental Tissue Protein Expression Evidence Scores
Set type: tissue
Association: protein-tissue associations by integrating evidence from experimental studies
Measurement: association by data aggregation

1: One of a pair of vertebrate organs situated in the body cavity near the spinal column that excrete waste products of metabolism, in humans are bean-shaped organs about 4 1/2 inches (11 1/2 centimeters) long lying behind the peritoneum in a mass of fatty tissue, and consist chiefly of nephrons by which urine is secreted, collected, and discharged into a main cavity whence it is conveyed by the ureter to the bladder. 2: Any of various excretory organs of invertebrate animals. (BRENDA Tissue and Enzyme Source Ontology, BTO_0000671)

Genes (1845):
DDI1, LRP2, HSPG2, SPTBN4, SPTBN2, GPI, MACF1, NHERF4, DYNC1H1, AHNAK, ITGA3, CALM2, CALM3, ENO1, GHITM, XRCC6, BHMT, FTL, HLA-A, GDI2, GDI1, LGMN, TUBA1C, TUBA1B, EEF1A1,
CALU, RFPL4A, RGS4, CD24, HNRNPA1, HSPD1, TPI1, RPL7A, YWHAE, PPIA, AMN, TF, HLA-DQA1, IGF2, AKR1B1, TMBIM6, TMBIM1, WDR1, PGK1, MBP, OS9, HNRNPK, SERINC1, EEF1G, RPL8,
RPL9, RPL6, RPL4, RPL5, RPL3, IGHG1, ITM2B, HSPA1A, RACK1, FTH1, PRKCSH, CERKL, TUBB, PI4KAP2, CTNNA1, ACSF2, PTTG1IP, B2M, PSAP, APP, IGFBP3, TXNIP, ATP5F1A, LMNA, KRT7,
APOE, APOB, HDLBP, PRNP, NAP1L1, SLC27A2, AHCY, DDX5, ACTB, NOP56, UBC, AQP1, PKM, NONO, ARL6IP1, HMGB1, TGM2, EIF3L, ANXA2, ANXA6, GATM, ACSM2B, RAB7A, NEFM, NEFL,
PLS3, SPARC, PRDX4, PRDX3, ALDH1A1, CEBPD, RHOB, HIGD1A, ENG, CNDP2, P4HB, SURF4, GRN, ATP1A1, VCP, CAP1, HSP90B1, FN1, GNAS, RPS3A, PDZK1, PLP1, SPP1, CA12, GAPDH,
SLC3A2, SLC3A1, EIF4G2, RPL23A, BSG, IARS1, RBMX, TGFBI, SNAP25, CCT3, PGAM1, RPL13A, RPLP0, CCN2, HADHB, SQSTM1, UMOD, RTN4, UGT1A1, ACTG1, ZNF207, QARS, NPM1, SERP1, SEPTIN7,
RBM12, ALB, LDHA, LDHB, CFL1, SERPINH1, NDRG1, NDRG2, SRSF2, RPL36A, EFHB, GNAI3, RPS19, EIF4A1, EIF4A2, VIM, AP2M1, HSP90AB1, PEPD, RPL14, RPL17, RPL10, RPL13, PPP2R1A, SLC12A1,
GSN, PPME1, SRP9, NUCB1, CYCS, SLC22A8, UGT2B7, HSP90AA1, SCP2, HSPA8, HNRNPDL, RPS4X, RPS6, RPS3, RPS2, RPS8, RPSA, RPL26, TPT1, APLP2, GPX3, BGN, PLG, ALDOA, CAVIN1,
CRTAP, CFI, CALM1, PDK2, SEC61A1, DDIT4, RPL12, FKBP10, RPL18A, PCNA, PPT1, DYNC1I2, LAMB1, XRCC5, BCL2, HLA-B, ACTN1, EZR, SPTA1, AZIN1, ADIPOR1, TPD52L2, TUBA1A, EXOSC10, CALR,
DCXR, NFYC, PAH, H1-4, HSD11B2, NCOA4, FCHSD1, HNRNPA3, CTSA, CTSB, CTSC, CTSD, NACA, USP11, USP16, GSTA2, STRAP, YWHAB, RPSA2, RRM2, RRM1, BBOX1, SLC4A4, MXRA8, ITGB1,
RAN, ENO2, DYNLL1, GLO1, SNORD1C, WBP2, DDX24, CALB1, MAPK1IP1L, RPL37A, AP2B1, PVR, FOS, LTA4H, SOD2, NUP155, SERPINA5, TAT, CCDC180, AGXT2, DAB2, RPS24, RPS20, TMSB4X, PFKP,
CHURC1, CDH16, CPA4, NPHS2, TMEM50A, TMED4, TMED2, HNRNPU, HNRNPC, HNRNPF, SLC6A13, CD59, GARS1, EWSR1, OAZ1, EEF1D, SCD, ITM2C, RPL7, RARS1, PHGDH, ECH1, NOP53, HSPA1B, LAPTM4A,
LAPTM4B, UHRF2, MAT2A, FHL1, UBQLN1, HSD17B12, FLNA, PSMD3, PSMD2, SLC13A3, PLAT, SYPL1, CLIC4, BRD2, SRRM2, H3-3B, CSNK1A1, GLYATL1, KIAA1549, KRT8, SPTBN1, UBE2D3, CABP2, MBOAT7, ACADVL,
CHN1, CAV1, ATP5PD, ATP5F1B, ATP5F1D, NHERF1, KRT19, KRT18, ACAA2, FUS, IGHV1-69, HSF4, B4GALT4, HSPB1, PEDS1, TMEM59, ACTR1A, QSOX1, CANX, TBC1D26, TBC1D28, AK2, MME, SKP1, MAEA,
HLA-E, IPO5, PLOD1, ALDH6A1, MST1, PELO, CGGBP1, MGAT1, SHMT2, SHMT1, WARS1, NPAS2, FSTL1, UBB, DAZAP2, LAMP2, ASAH1, EIF3C, EIF3D, GALNT14, REEP5, ARL6IP5, PRKAR1A, TKT, PSMA4,
AGPAT3, CCNC, CCNI, SDHA, SDHD, COL12A1, BCAP31, THY1, TARDBP, PFN1, HYOU1, AMACR, CALD1, FLNB, HNRNPH1, UROD, ANPEP, COPB2, SNX17, MICU1, MMADHC, PRDX6, PRDX1, ACADM, RHOA,
TOMM20, RPL31, DGKZ, SLC22A6, TPP1, SPTB, PRPS1, VCL, TAX1BP1, ZFP36L2, BHMT2, HLA-DRB1, MUC20, ACTR3, EIF1, PLK2, HMGN2, GANAB, ETNK2, NQO1, SHISA5, TPM3, TPM1, CCT6A, FSCN1,
RDH11, ABHD14A, TACC2, RPL38, ATF4, SDF4, HERPUD1, TSC22D1, CA2, NDUFA5, EIF6, SLC5A12, SDCBP, SLC39A1, RBM4, HEXA, HEXB, MOAP1, VAMP3, SLC23A1, PLEKHB1, MIDN, LITAF, SFXN2, CCT8,
CCT7, CCT5, ASPH, ATP1B1, RPL27A, HMGA1, MLEC, CNN2, LRPPRC, CDC42, GFAP, DLD, EPHX2, RPLP1, KTN1, SLC16A3, HIF1A, PAX8, KCNJ1, HADHA, MT-ATP8, DCDC1, ACCS, MATR3, AIF1L,
MCM7, LASP1, MDH2, MDH1, SERPINE2, ZDHHC9, C11orf58, BKGD, SLC25A3, KPNB1, RTN3, TMEM245, UGP2, EHD1, PDIA3, CD164, TXNDC5, PRMT5, ENPEP, AGMAT, H1-10, CLU, KNG1, IDH2, CLTRN,
AKAP13, RPL41, IMMT, SEPTIN2, YARS1, ALDH4A1, SARAF, CSRP1, ATP6V1H, MVP, BCAR1, CD2, SLC6A19, RNF10, HIBCH, UQCRC2, NDRG4, SRSF7, SRSF1, SRSF3, PIGH, PMPCA, NUCLEOLIN, SHC1, SMPDL3A,
CLTC, SNRPN, SNRPB, EEF2, LIPA, ATP6AP1, NARS1, GNAI2, RPS11, RPS10, RPS17, MAP1LC3B, IRF7, DHCR24, TNFRSF1A, DAP, AGT, MAG, MAF, CSDE1, ARF1, ARF4, CD44, SMARCA5, POLR2E,
TMCO1, CXCL14, SGK1, ACP2, GLS, AIFM1, MIR1244-1, VAT1, RPL15, RPL11, RPL19, MORF4L2, SAT1, GDF15, SF3A1, A2M, OAT, C1QL3, SLC12A3, ATP5PB, PABPC1, SERBP1, PCK2, PCK1, PPM1G,
PPP2CA, ARPC2, DDX17, PRKRIP1, SLC35A2, TNPO1, TINAG, TXNRD1, COASY, CST3, TBC1D1, ALDH9A1, GPM6A, NDUFV1, LAMA5, MAGI1, OCLN, THBS1, HSPA9, MIOX, RPN1, TMSB4XP4, SEPHS2, SLC25A6, SLC25A5,
RPS7, RPS5, RPL22, SLC2A3, SLC2A1, ADD3, FMO1, GOT2, GOT1, CNP, ACTA2, PEA15, MGAT4B, BZW1, PLEKHA3, MYH9, CAPN2, FKBP6, LRRC75B, EIF4B, RPL10A, USP1, SUCLG1, ALDOB, ATRN,
ITGA5, IGF2R, ABAT, MAGT1, VMP1, ERGIC3, OIP5, RPL36AL, CHMP5, MPDU1, LPCAT3, TAGLN, BBOF1, PDK4, ALPL, ATP5F1C, NPC2, DAG1, SLC36A2, BTG1, PSMB7, PSMB6, PSMB5, PSMB4, PSMB3,
PSMB1, TMEM165, COL14A1, MACROD1, SELENOF, PHAX, ST7, MTCH2, MCL1, MAP1B, ACSS2, PCNP, DNPH1, ILF3, GBX2, ADAM15, HAGH, G3BP1, FAM151A, LAMB2, MPHOSPH6, MGP, SAMD4B, ABI1, CLINT1,
C4B, NUCKS1, SLC22A2, ELAC2, BACC1, CYFIP2, KLHDC3, SPATA13, BEX3, ACTN4, RAB6A, HGSNAT, SERF2, NAT8, COX5A, COX5B, TRMT112, MPC2, PC, PLOD3, SLC25A36, SLC25A39, STOM, PBLD, GPC3,
ALDH3A2, MOB4, DHX29, CCNI2, DCN, ARCN1, TLE5, INTS11, PDHA1, CALCOCO2, MRPS6, CAB39, ALDH1B1, COX7A2L, SMARCC2, BLOC1S1, SLC38A1, SLC38A2, YBX1, YBX3, NCOA1, HIGD2A, UBA52, HNRNPA0, HOXA7,
CTSH, CTSK, CTSL, UBA1, PWP1, ACOT13, USP10, TSPYL1, C18orf32, NRP1, GSTA1, GSTA3, SIGLEC14, CNBP, TXN2, AGAP4, YWHAQ, SCNN1A, TSLIG3A, PPIG, PPIB, NAA50, CFDP1, TDP2, TG,
TPCN1, GFM1, DCTN2, ITGB3, ITGB5, FGB, NRDE2, HNRNPR, C1QBP, HNRNPL, GOLGB1, GADD45A, MAP7, MAP4, TRAPPC1, GDAP2, UBTF, RELA, COPS5, DYNLL2, GPS1, EGR1, DNASE1L1, COL1A2, EPCAM,
WBP1, MORF4, MRPL19, RTRAF, DNPEP, NSA2, RMDN3, ZCCHC17, PTGR1, DSP, CAPZA2, SNW1, OCIAD2, MYADM, KIAA0753, COMT, EFHD1, SOD1, SERPINA3, ANP32B, ANP32CP, ANP32A, NEDD8, RAB5A, RAB5C,
COX6C, NASP, PNPO, CLDND1, RIC8A, RABAC1, RPS26, RPS27, RPS25, RPS23, RPS21, RPS28, RPS29, GLG1, EMP1, COX6A1, NREP, ATP6V1E1, KRTCAP2, PRMT2, HSD17B4, PEBP1, CBX3, ACADSB, ERCC3,
MRPS15, PFKM, SNURF, SSR2, SSR3, OXA1L, DPM1, CKAP5, TMEM50B, TMED5, TMED9, HNRNPM, HNRNPD, SPATA6, HIPK2, GTF3C5, SC5D, MTIF3, SLC47A2, SLC47A1, SH3BGRL, SERINC3, SERINC2, OTUB1, DCAF6,
HPD, OAZ2, FBP1, URI1, ACO2, TMEM69, C5orf24, ACO1, MCAM, KLF9, PCYT2, PTGES3, VPS52, RTBDN, EPRS1, EDF1, CDHR5, HARS1, PCP4, DHX15, SMIM24, NOX4, MTFR1, PTGIR, ESYT1,
PRSS8, NUDT16, AQP2, AQP3, C11orf96, SPOP, GLRX5, S100A11, S100A10, TCTN3, BSCL2, SYNE2, UBL5, HSD17B14, MT2A, PSMD1, DKK3, HDAC2, CST2, POLD4, ATP2C1, CERS2, TPRG1, COL18A1, UBE2L3,
SLC13A2, PMM2, ZC3H13, ZC3H18, DHX9, GRINA, LRPAP1, SMAD3, PNN, IGFBP7, IGFBP4, IGFBP5, PMS2P5, CLIC1, VIL1, DNAJB14, ARHGAP24, DYNC1LI2, OGDH, H3-3A, CUX1, RAP1B, TFG, LRRC41, PALM3,
ATP6V0A4, ATP6V0A1, CITED2, GAL3ST1, BDH2, MARCKS, STAT6, CHMP2B, CHMP2A, H2AZ2, YTHDF2, GLB1, APOM, PREPL, LGALS3BP, G0S2, CCDC3, NDFIP2, HP, LETMD1, ECE1, LMNB2, MRPS28, ATP5PF, ATP5ME,
ATP5PO, ME2, ATP5F1E, NHERF2, HHIP, PKLR, TMEM259, TM9SF3, SPATS2L, ACAA1, CMTM2, NDUFA13, ALDH1L1, GNG5, SMARCE1, CLK1, SPATA33, ARHGAP45, KPNA2, TAF7, TSPAN33, ALAD, KARS1, ATP5IF1, TMEM52,
ACLY, MGST3, MGST1, VAPB, WDR72, PRPF8, TMSB10, AGRN, ACSM3, TRIM28, GNPAT, PPDPF, MYL12B, MYL12A, NAP1L4, TWF1, PTPA, PTGDS, ANKRD36, AK3, TBCA, EXOSC3, SEC11C, ERP29, ADIRF,
MTG2, TIMP3, DDX1, SLC7A8, HLA-C, SLC7A7, IPO9, NRBP1, PAQR6, FADS2, CMPK1, RAD21, TSN, FUT6, ATP5MF, SF1, DDX39B, MT1H, MT1F, MT1G, MT1A, GLTPD2, GLRX, MMP7, IRF2BP2,
SUPT7L, JUN, JUP, CTNND1, PURA, ZBTB1, AKR1A1, FGF17, VCAM1, KCNJ16, KCNJ15, APOL1, OGA, H3-4, MMUT, ATP6V0B, ATP6V0C, LAMP1, ALDH2, SULT1C2, CD81, GALNT11, BRI3, PTBP1, PRAP1,
RBKS, TICAM2, REEP6, SEC31A, LONP1, SLC28A1, SAR1A, SAR1B, NDFIP1, LY6G5B, CLCNKB, UQCRQ, UQCRH, UQCRB, ATP6V0D2, ATP6V0D1, PTPN1, BTF3, NNMT, GPNMB, GPAT3, SLC34A1, EIF3CL, UBR4, NCKAP1,
GSTP1, CAPZB, TOMM6, TOMM7, TTC38, EIF3H, EIF3I, EIF3K, EIF3M, EIF3A, EIF3B, EIF3E, DNAJB1, DNAJB6, GRSF1, CCDC198, SAE1, CAST, CBR1, ANXA5, ANXA4, M6PR, PMS2, NXF1, RPL35A,
VPS35, PXN, TCN2, GPRC5A, IL32, DDX56, GNB2, CLN3, ACSM2A, UCHL1, NPEPPS, DEPP1, HNRNPH3, HNRNPH2, HNRNPUL2, DCAF11, TXN, PRC1, DDAH1, GALNT2, KIF12, KIF1C, ZFP36, LOXL2, SELENBP1,
COPB1, SMTN, TMEM87A, GPD1, EIF4EBP2, TFCP2L1, PSAT1, KHK, EEF1B2, APOA1, CIRBP, DBI, MED1, TCF4, TMEM52B, PRDX5, PRDX2, ZFX, SORD, GALM, CSNK2B, FXYD4, FXYD2, RBP4, RBP5,
G6PC3, RHOC, NPR3, NR2F2, HSPE1, CTTN, MICB, DHRS7, HRG, ECHS1, SET, CYP17A1, TMED10, SETD3, TLN1, PITRM1, RNASEK, SDC2, SDC4, SNRNP70, RPL37, IDH3B, ALDH8A1, VEGFA, HACD3,
NR4A1, NDUFB9, NDUFB8, NDUFB5, NDUFB2, NDUFB1, PHB1, RBM39, ZNF32, UPP2, SPAG9, UBASH3B, GABARAP, MANF, SLC22A7, TNFSF4, MYL6, MPP1, MYLK, YME1L1, GORASP2, SUMF2, ACY3, ATP5MC3, ATP5MC2,
CSNK2A1, TCEAL3, TCEAL4, ASS1, GOLIM4, UGCG, ATP2A2, CYP27B1, RETREG1, RNF114, PIPOX, MLF2, HLA-DPA1, KIAA1191, RAC1, TUBG1, CLCN5, DNAJA1, RNF130, DGLUCY, MYO1C, LGALS3, LGALS1, ZFAND5, EIF1AY,
CHD9, TTC3, ZFP36L1, ADH5, IL6ST, DBN1, DBNL, CYSTM1, ACAT1, SLC37A4, B3GNT1, GINM1, HLA-DRB4, PTK2, AFF1, NT5E, PTCD3, GET3, GPAA1, SLC44A2, COQ9, C1S, RNF4, GDE1, HIPK3,
NAPA, LARP7, LGR4, SLC35B2, S100A6, TCFL5, GNG10, COPZ1, LUM, TIMMDC1, GNPTG, TBC1D22A, TFRC, CCDC39, SMS, PCGF2, MAGED2, STC1, NDUFV2, TRIM44, PFDN5, MTHFS, PDE4DIP, DDOST, HMGN1,
EFTUD2, CPSF3, MDM2, WWTR1, CD63, AOX1, ISCU, GLIS2, G6PC1, SERPINF2, VPS26A, OXCT1, CUBN, WSB1, WSB2, FTCD, RAB2A, GLRA2, CD74, NQO2, ARRDC3, TNS1, TPM4, ETFA, YKT6,
PNRC2, GBA1, EIF4G1, CD151, HPGD, RPL39, RPL36, RPL34, RPL35, RPL32, RPL30, ATF6, PPWD1, PTGER3, BHLHE40, ECHDC1, SLC2A11, SARS1, TRA2B, TSC22D3, AMD1, PPP1R8, TRPV2, NDUFA7, NDUFA3,
NDUFA1, NDUFA8, NDUFA9, EIF5, HIBADH, COX6A1P2, CSE1L, SLC39A4, SLC39A5, SCAF8, RBM6, RBM5, CAT, COA5, COA3, ARSD, FBLN5, ZNF181, ALYREF, TRAM1, VAMP8, CRYL1, SLC23A3, PLEKHB2, SEC13,
FBXO3, FBXO7, CORO1C, YWHAZ, FLII, PLXNB2, WLS, TNFSF13, TNFSF10, CCT2, CCT4, UBE2V2, CMBL, WNK1, TOB1, TNIP1, SNX2, SNX5, ORAI2, FABP3, AKR1C1, NEU1, SCNN1G, CNN3, OLFM4,
APEX1, NNT, FDPS, HEXIM1, TNC, STAU1, MSN, DRAP1, PNISR, AP3D1, CLPTM1, DPYS, VEZF1, NUDT4, RPLP2, SLC16A9, SLC16A4, HECTD1, SLC22A13, PRKAB1, DSG2, PEX19, FN3K, ATP5MK, NUP210L,
LRRC59, AP1M1, PSMC1, PSMC2, PSMC3, TMEM174, IGKV1-5, PHB2, LUC7L3, LUC7L2, EHHADH, NME7, PDZD9, CYP4A11, P4HA2, NF1, PPP1R10, AZGP1, SCARB2, SLIRP, PZP, LIMA1, LAMC3, LAMC1, SRP14,
C17orf58, CNTNAP3, DPEP1, GLYAT, IFNAR1, IRAK1, PDLIM5, PDLIM1, CAPNS1, QKI, TM4SF1, HGD, IER2, HUWE1, PKP4, TMT1A, RAMAC, NOXO1, RAB13, RAB14, RAB1A, TINAGL1, NAXE, SCOC, EHD3,
EHD2, SYDE2, GLUD2, GLUD1, UGT1A9, PDIA6, RIDA, MUC1, AIG1, DDX41, FABP1, EPS8L2, BTD, CROCC, HMGCL, TMEM176A, TMEM176B, GCDH, DMGDH, PLIN2, PLIN3, ARPC1A, JUNB, JUND, MOCS2,
ERG28, DDB1, FUCA1, IMPA2, MTDH, EPAS1, LMAN2, SNORA29, RPS15A, IFITM3, CUTA, ADGRE5, OGDHL, ARFGAP2, SCG2, BYSL, PAICS, PTMAP7, IMPDH2, QRICH1, CDH6, SUPT6H, CARD14, SLC6A8, MAPRE1,
MED29, RENBP, KDELR2, KDELR1, ST13, SPOCK1, CSRP2, ATP6V1F, RAP1GDS1, NFE2L1, ASNSD1, TGOLN2, INHBB, CD4, CD9, NUSAP1, SLC2A4RG, GOLGA4, GOLGA7, PTMS, TRAP1, RAD23A, CRYAB, ELF3, FOLR1,
COL4A2, COL4A1, COX4I1, ATP6V0E1, XPNPEP2, UQCRC1, RETSAT, TMEM14C, TMEM14B, CFHR5, ZMAT2, TARS1, TUFM, MBNL1, SRSF5, SRSF6, EIF2AK1, TIMM17A, PIGR, PIGT, PUF60, PLVAP, SAP18, TALDO1, CRYZ,
AKAP1, CETN2, PMPCB, ATP6V1B1, ATP6V1B2, ATP5MG, CARS1, SLC22A11, ARHGDIA, CES2, HBA2, ZNF91, SZRD1, BLMH, KLK1, NDUFS1, NDUFS5, NDUFS7, CLTA, ISCA1, HINT1, IFITM2, MTHFD1, RTCB, ATP6AP2,
RBBP7, RBBP4, GGTLC2, TENT4A, NAMPT, COX7B, COX7C, THUMPD1, UBAP1, RPS13, RPS12, RPS16, RPS15, RPS14, RPS18, RRAGA, GGT2P, GGT1, GGTLC1, GGTLC3, C5orf58, DEFB1, COX6B1, RAB11A, RAB11B,
CLDN2, CLDN4, MRFAP1, SERTAD4, RDX, ACMSD, PARK7, GUSB, FOSL2, WASL, IDH3A, CCNG1, DAO, LRP10, BBS1, BBS2, CLDN8, MAL, COL1A1, ARF3, CDC37L1, CD46, SUB1, SMARCA4, COL6A3,
CKB, ANXA11, TMSB4XP8, PTP4A1, PTP4A2, PA2G4, HEMK1, UQCC1, POLR2A, SUMO1, SUMO2, CXCL12, ACP5, ACP1, HLA-DRA, GGACT, TACSTD2, ENY2, CDK4, CDK9, KCNAB1, RPL18, PDZK1IP1, SAT2, OXR1,
NSF, F8A2, UBXN4, ADGRG1, ECI2, SYVN1, ERRFI1, PGD, IVNS1ABP, NDUFC2, MIF, CGNL1, ADAR, SNCA, RANBP1, TMEM9, PODXL, CAPRIN1, MC1R, FAU, HNRNPA2B1, CHTOP, PCBP2, PCBP1, TRMT1,
NDUFAB1, PRR13, TRIR, MARS1, TOM1, SPARCL1, CNOT1, MYO6, GNPDA1, SLC12A7, LENG8, GABARAPL1, GABARAPL3, PSME3, PSME1, GRHPR, TAGLN2, CLSTN1, CYP4V2, POLD2, GSTK1, CYB5A, ZMPSTE24, MRPL34, RSL24D1,
ELOB, MON1A, RBM47, C3, C7, C5, CS, CP, SEPTIN11, AP3B2, SPAG7, PPP1CB, PPP1CC, PPP1CA, ZYX, HSDL2, SRPRA, ARPC3, ARPC5, LAP3, CDC50A, PGRMC2, PGRMC1, HSBP1, MGLL,
COPA, COPE, SFPQ, WBP11, DAD1, COX8A, PCSK1N, ACE2, LTF, ARL8A, HNF1B, MKLN1, SLC41A3, FAM107B, IQGAP1, TUBA4A, PCCB, PCCA, RNF187, ATP6V1G3, LAMTOR5, PICALM, OSTC, KL, RTL8C,
CCND1, RPS27A, TAF10, TAF15, DYNLRB1, CCN1, ABO, MFSD1, ARLN, SERPING1, LY6E, SERPINA1, CYC1, SCAMP4, TSPAN3, TSPAN1, TSPAN6, RASD1, DSTN, RAB34, HSPA2, HSPA5, HSPA4, FOXC1, RPN2,
PES1, TMEM43, PRELID3B, USP48, VDAC1, RPS9, RPL29, RPL28, RPL24, RPL27, RPL21, RPL23, ACSL1, COMMD8, COL3A1, ASH2L, SLC1A5, SLC2A5, CEACAM1, SF3B5, SF3B1, SF3B2, CNIH1, MCRIP2, ADD1,
DPP4, DPP7, IK, NDUFB10, STMN1, STMN3, BCAM, ELOVL5, TECR, DUSP1, DUSP3, TMEM106A, SUMO3, PDS5B, SPCS2, LDB1, ATP5MC1, SEC62, BCCIP, CEP85L, STUB1, CAPN1, TBC1D3P2, CLDN16, C1GALT1,
FKBP5, FKBP8, GPX4, RCAN1, TUBGCP2, LRRC75A, YPEL5, EIF4H, EIF4E, SND1, BLCAP, MYO5B, PTH1R, DDC, APH1A, STAT3, HTATSF1, HAO2, VCAN, SELENOT
